microRNA set: GO0043020 nadph oxidase complex
Species: Homo sapiens
Database: miEAA, miRWalk GO mature

microRNAs (7):
hsa-miR-124-3p hsa-miR-15b-5p hsa-miR-192-5p hsa-miR-215-5p hsa-miR-26b-5p hsa-miR-320a-3p hsa-miR-335-5p
